# common variable immunodeficiency 11

Organism: Rattus norvegicus
Source: Alliance of Genome Resources disease annotations
Evidence codes: IEA electronic annotation

A common variable immunodeficiency that has material basis in homozygous mutation in the IL21 gene on chromosome 4q27.

Associated genes (1):
- Il21 (interleukin 21): implicated via orthology, IEA based on IL21 (Hsa)

Identifier: DOID:0081153
Synonyms: CVID11; IMMUNODEFICIENCY, COMMON VARIABLE, 11
Parent terms: is a autosomal recessive disease; is a common variable immunodeficiency
